Organism: Mus musculus
Source: MSigDB 2026.2.Mm, Mammalian Phenotype Ontology

Members (71):
Lepr, Ap4e1, Edn2, Cngb3, Fam120c, Phox2a, Cftr, Dcaf8, C9orf72, Mfap4, Krtap8-1, Bloc1s6, Nudt19, Gfi1b, Col6a1, Fut8, Apoe, Trex1, Cdh26, Ltbp3, Hormad2, Zim1, Hycc1, Ache, Fstl1,
Pknox2, Cpeb2, Nos1, Pald1, Hopx, Chrnb2, Fbn1, Atp7a, Adamts18, Rab38, Gnl2, Mpp1, Apbb1ip, Itgb6, Pnck, Ednra, Ighmbp2, Cisd2, Btbd7, Clock, Drd2, Zscan10, Plppr5, Adamts7, Sftpd,
Prdm8, Gpank1, Plcb2, Tyk2, Nipal3, Hmox2, Scn4a, Col2a1, Fnip1, Phox2b, Nadsyn1, Egln1, Selenon, Eya3, Kl, Runx2, Hmgn5, Pitx3, Hif1an, Derl2, Sftpb

Set: MP_ABNORMAL_LUNG_VOLUME
anomaly in the amount of air that the lungs contain at various points of the respiratory cycle
Exact source: MP:0001942
